# clathrin complex

Organism: Caenorhabditis elegans
Source: Gene Ontology annotations
Aspect: cellular component
Evidence codes: IBA biological aspect of ancestor; IEA electronic annotation

A protein complex that consists of three clathrin heavy chains and three clathrin light chains, organized into a symmetrical three-legged structure called a triskelion. In clathrin-coated vesicles clathrin is the main component of the coat and forms a polymeric mechanical scaffold on the vesicle surface.

Genes annotated directly (1):
- chc-1 (putative clathrin heavy chain 1): part of, IEA; IBA

Identifier: GO:0071439
Synonyms: clathrin triskelion
Parent terms: is a membrane protein complex; part of clathrin coat
